Organism: Homo sapiens
Source: DGIdb

Targets (13):
- DRD1 (dopamine receptor D1): inhibitor; DTC, GuideToPharmacology, TEND, TdgClinicalTrial
- CYP3A4 (cytochrome P450 family 3 subfamily A member 4): DTC
- ATXN2 (ataxin 2): DTC
- ABCB1 (ATP binding cassette subfamily B member 1): PharmGKB
- USP1 (ubiquitin specific peptidase 1): DTC
- CYP2D6 (cytochrome P450 family 2 subfamily D member 6 (gene/pseudogene)): PharmGKB
- DRD3 (dopamine receptor D3): inhibitor; GuideToPharmacology
- DRD2 (dopamine receptor D2): inhibitor; DTC, GuideToPharmacology, TEND, TdgClinicalTrial
- NFKB1 (nuclear factor kappa B subunit 1): PharmGKB
- DRD5 (dopamine receptor D5): inhibitor; GuideToPharmacology
- CBX1 (chromobox 1): DTC
- TP53 (tumor protein p53): DTC
- CYP1A2 (cytochrome P450 family 1 subfamily A member 2): DTC

Compound: FLUPENTHIXOL
